neuronal stem cell division
Danio rerio, Gene Ontology annotations

The self-renewing division of a neuronal stem cell.

Identifier: GO:0036445
Synonyms: NSC division
Parent terms: is a somatic stem cell division
Aspect: biological process
Evidence codes: IMP mutant phenotype

Genes annotated directly (1):
- sdc4 (syndecan 4): acts upstream of or within, IMP PMID:27143125
